Organism: Macaca mulatta
Source: Gene Ontology annotations
Aspect: biological process
Evidence codes: IEA electronic annotation

Genes annotated directly: involved in, IEA (4):
- FAM3A (FAM3 metabolism regulating signaling molecule A)
- RARRES2 (retinoic acid receptor responder 2)
- IL36RN (interleukin 36 receptor antagonist)
- LTF (lactotransferrin)

GO term: antifungal humoral response
An immune response against a fungus mediated through a body fluid. An example of this process is the antifungal humoral response in Drosophila melanogaster.
Identifier: GO:0019732
Parent terms: is a antimicrobial humoral response; is a defense response to fungus
